Organism: Mus musculus
Source: miEAA, GO Annotations indirect mature

microRNAs (25):
- mmu-let-7b-5p
- mmu-miR-1192
- mmu-miR-153-3p
- mmu-miR-181a-5p
- mmu-miR-1930-5p
- mmu-miR-19b-3p
- mmu-miR-223-3p
- mmu-miR-297a-5p
- mmu-miR-301b-3p
- mmu-miR-30e-5p
- mmu-miR-31-5p
- mmu-miR-324-3p
- mmu-miR-340-5p
- mmu-miR-344f-5p
- mmu-miR-3473c
- mmu-miR-34b-5p
- mmu-miR-362-5p
- mmu-miR-466d-5p
- mmu-miR-466i-5p
- mmu-miR-466k
- mmu-miR-466l-5p
- mmu-miR-495-3p
- mmu-miR-541-5p
- mmu-miR-758-3p
- mmu-miR-7b-5p

microRNA set: extrinsic component of synaptic vesicle membrane (GO:0098850)
